IODOMELATONIN
Homo sapiens, Probes & Drugs

Targets (9):
- CYP1A2 (cytochrome P450 family 1 subfamily A member 2): biochemical pActivity 6.4
- CYP2C19 (cytochrome P450 family 2 subfamily C member 19): biochemical pActivity 5.1
- CYP2C9 (cytochrome P450 family 2 subfamily C member 9): biochemical pActivity 4.4
- CYP2D6 (cytochrome P450 family 2 subfamily D member 6 (gene/pseudogene)): biochemical pActivity 6.3
- CYP3A4 (cytochrome P450 family 3 subfamily A member 4): biochemical pActivity 4.8
- MTNR1A (melatonin receptor 1A): agonist; biochemical pActivity 10.45; cellular pActivity 10.17
- MTNR1B (melatonin receptor 1B): agonist, inhibitor; biochemical pActivity 9.85; cellular pActivity 9.8
- NQO2 (N-ribosyldihydronicotinamide:quinone dehydrogenase 2): inhibitor; biochemical pActivity 7.07
- TSHR (thyroid stimulating hormone receptor): biochemical pActivity 6.1
